Compound: 9H-beta-carboline-3-carboxylic acid
Species: Homo sapiens
Database: DSigDB
Evidence: PubChem bioassay activity

Targets (6):
- TACC3 (transforming acidic coiled-coil containing protein 3): AC50_uM 1.8 uM
- ARNT (aryl hydrocarbon receptor nuclear translocator): AC50_uM 1.8 uM
- BAZ2B (bromodomain adjacent to zinc finger domain 2B): Potency 3.9811 uM
- SIX1 (SIX homeobox 1)
- RBBP8 (RB binding protein 8, endonuclease)
- GSTO1 (glutathione S-transferase omega 1)
